# Ovary OVCAR-8/ADR BTO:0004189 48h P003851-1

Organism: Homo sapiens
Source: Enrichr library ProteomicsDB 2020
Set type: proteins with high abundance in a cell line or tissue by mass spectrometry
Resource: https://www.proteomicsdb.org/

Genes (146):
TIMM9, YWHAE, RAB40C, PRTFDC1, RPP21, CBFA2T2, TTC21B, ATL3, SCD5, SREBF2, PHF21A, ACTG1, TPCN1, HMGA1, POSTN, GPRC5A, THG1L, CAP2, TUBA1C, CAV1, TNRC18, ILF2, F3, NHERF2, NDEL1,
CDA, CAND2, EPC1, ACTN1, EFNB1, FLNC, NPM3, REST, SPC24, KDM6A, MANSC1, C2orf72, SERPINC1, HBA2, CHORDC1, INA, LMTK2, RPS4X, SNX14, CSPP1, TMUB2, ZBTB2, CDK4, NACA, MARS1,
LARP6, DGKE, AMOTL2, UNG, PLAUR, FHL2, ADAT1, APOB, PDSS1, PHGDH, CASZ1, ATF7, EEF1D, HGFAC, PZP, TFPI2, PPT2, CDCA3, A2M, DEGS1, ITIH2, DFFA, SENP6, CLIC4, USP40,
EPHA2, EXOSC3, MAP2K2, LRRC8E, ALB, SERPINA7, PRAME, RPS3A, ARMC7, PSMA5, ARHGAP39, FAAP100, GTPBP4, UAP1, UCHL1, ITGB8, AHDC1, FOSL1, RCE1, NT5E, IMPDH2, HNRNPF, PSMB4, FABP5, POP5,
PHF12, LIN37, TNRC6C, SAC3D1, PLCB4, PTS, PLXNA2, LATS1, IPO5, TUBB6, POLI, ARF4, CAV2, SIK2, SLC30A7, GNG12, PRPF19, APOC3, TXNDC9, LYST, SH3RF1, NOCT, NR2F2, PSMB1, EZR,
EVI5, RPL14, SYNCRIP, G3BP1, TRERF1, CROCC, SERPIND1, F2, GTF2IRD1, TBX3, MT2A, FCER1G, EAPP, SNAPC1, FBXO11, ACAD9, BCOR, ASB6, SMURF2, BARD1, LRRC14
